Organism: Homo sapiens
Source: ChEA3 tissue library, all tissues
Content: genes co-expressed with the factor in samples of this tissue

Co-expressed genes (300):
ASS1P12, CRTAM, MRPS14, BIRC3, RP11-666O2.5, KCNMB3P1, ZNF322P1, TNFSF14, TBC1D15, ANKRD18CP, TIGIT, NUTF2P7, DDX6P2, ATP6V1A, THTPA, TMED6, XRCC6, IQCK, GOLPH3L, COA1, RP11-544O24.2, BRAFP1, TYW1B, CLCA3P, MSMO1,
MEIG1, ZNF91, ZNF141, SCAMP1, UIMC1, FAS, IGKV1D-17, AGAP5, ANKRD13C, RAB43P1, ALG9, RO60, PAX6, RP1-273G13.2, KLHL23, SRP9, LDHB, BAZ2B, LRRC7, NCBP2, EIF4E, RAD17, ACAP2, TRBV7-3, UFSP2,
RNLS, KATNBL1, ABI2, ZNF547, WRN, RNF2, AC011043.1, ZFP90, NEMF, CCNJ, RP11-626A5.2, MTREX, SLC71A1, XRCC6P3, RALGPS1, SPTLC1P1, PIBF1, MSANTD4, DEFB109D, DDX18, NUS1, RNF214, CDC42BPA, ZNF518A, TIPIN,
AASS, TMEM98, RPL13P4, SKA2, CTD-2062A1.2, XX-FW81066F1.2, OR2C3, SERTM2, TAOK1, APPBP2, ENAH, UBA6, EAF1, ZNF501, ZNF462, RP5-937E21.8, RP11-23J9.7, TERF1, GLRX3, SNX18P26, FDFT1, TMTC3, ZIK1, TET1, ZCCHC10,
LRP6, THAP4, ZUP1, SUCLG2P4, ZIC3, HYCC1, CBX5, SLC16A1, ZNF738, RP11-43F13.1, AC073063.10, NBPF1, CREB1, RIOX1, TOMM70, SEMA6A, MRPL39, CHD7, ZNF345, TRAV4, ACVR2B, LYSMD1, TMEM97, FXR1, HLTF,
CXADR, YTHDF3, RP11-403I13.4, CCDC28A-AS1, ZIC2, DLGAP4, CDH2, HYCC2, BMPR1A, RP11-113D6.10, BMS1P3, GPR79P, UNC5D, VMA21, ASRGL1, MORF4L1, TMEM167A, RP11-123K3.4, HS6ST3, CYP51A1, SINHCAF, ARID4B, CSNK2A1, BMS1P1, STRN3,
CCNC, TULP4, STRIP1, RPS15AP3, HMGCR, FUBP1, CBR4, ENPP7P10, SON, ADNP2, ZNF695, PSIP1, RP11-343C2.9, VASH2, ZNF644, RAD17P1, AGK, CCNG1, TMEM33, CTC-359D24.3, ATP11C, USP44, PTBP2, HAPSTR1, RP11-701H24.9,
TMEM209, PSMD1, RP1-172N19.1, PALS2, CCDC180, RCN2, BMS1P7, BRWD1, ZNF761, RP11-111F5.5, DHX36, CD24, UBE2V2, AP000641.1, FER1L5, RP11-1221G12.2, GAPDHP32, ZNF770, TRIQK, SETD6, NIPSNAP2, GGCT, RP11-96C23.11, RP11-255H23.2, PPP1CB,
ZNF121, KBTBD7, LRRN1, OTUD6A, RP11-1223D19.1, PRDX3, CRISPLD1, SEC23B, CLDN12, LARP7, SAR1A, LSM12, FAM236A, SUZ12P1, DCUN1D1, BCL9, BEX3, MDM2, RP11-885B4.2, TGFBR1, CTC-454I21.3, POLR3G, GUSBP2, STK3, THUMPD1,
SUMO1, SYT14, PTPRG, RP11-195F19.5, RRP15, GS1-259H13.13, KLHL7, RNF7, CDIPTOSP, PAFAH1B2, HACD3, MYH10, PHIP, ZNF423, ALG10B, DNAL1, ZNF714, C2orf68, IDH1, CXorf51B, MBD5, RP11-402G3.3, DNAJC21, AC108938.5, SNRPN,
CATSPERZ, HMGCS1, HDHD2, PDS5B, HMGB3, SYT10, SET, ZNF684, SUCLA2, CA14, CCDC179, ENPP7P4, ZNF281, TNFAIP1, ADAM7, CTPS2, TUBA3C, RABGAP1L, GULP1, DNAJC18, TCF7L1, BMS1P4, BMS1P2, PARGP1, TRPC5OS,
TNFRSF9, ACAT2, PPP1R2B, NAA15, PFN2, BCAT1, SMURF2P1, RCN1, RIF1, AK4, CSRP2, PLCH1, TUBA3D, L1TD1, NLGN4X, CT62, THRAP3, POU3F2, ZIC5, SUMO2, RPSAP13, NSF, TPTE, GPR161, AC131097.4

Transcription factor: ZNF322 (zinc finger protein 322)
